GO term: positive regulation of inhibitory synapse assembly
Species: Sus scrofa
Database: Gene Ontology annotations
Description: Any process that activates or increases the frequency, rate or extent of inhibitory synapse assembly.
Identifier: GO:1905704
Synonyms: positive regulation of inhibitory synapse formation; up regulation of inhibitory synapse assembly; up regulation of inhibitory synapse formation; up-regulation of inhibitory synapse assembly; up-regulation of inhibitory synapse formation; upregulation of inhibitory synapse assembly
Parent terms: is a positive regulation of synapse assembly; is a regulation of inhibitory synapse assembly
Regulates: positively regulates inhibitory synapse assembly
Aspect: biological process
Evidence codes: IEA electronic annotation

Genes annotated directly (2):
- SEMA4A (semaphorin 4A): involved in, IEA
- SEMA4D (semaphorin 4D): involved in, IEA
